Organism: Homo sapiens
Source: ChEA3, GTEx co-expression library
Content: the 300 genes whose expression follows the factor's most closely across GTEx samples

Co-expressed genes (300):
LUZP4, MAGEA4, TFDP3, MAGEA3, MAGEC2, MAGEB2, TOMM34, PASD1, CHEK2P2, ACTL8, ANHX, PPP4R3C, MAGEC1, TRIM71, ESX1, MAGEA1, PRAME, MAGEA6, DMRT1, RBMXL3, LINC01511, MAGEB6, TOPAZ1, TKTL1, MAGEB10,
MAGEB1, TSPY2, TRIM60, DCAF4L1, PAGE1, CTCFL, MAGEA12, SSX3, TSPYL6, DCAF4L2, PRR23B, DCAF8L1, TAF7L, TRPC5OS, PAGE5, FOXR1, LINC01148, PRR23A, MAGEB16, SAGE1, FMR1NB, MEIOSIN, FBXO47, SPO11, MAGEB3,
DPPA2, DAZL, FATE1, NANOS2, KIAA1210, C19orf84, VCX3A, EZHIP, LINC01647, ASZ1, TEX101, SMC1B, DPEP3, CT55, CST9L, SYCP3, DEFB119, PAGE2, LINC01019, SYCP1, MAGEA11, TDRD12, FOXR2, MEIOB, OOSP2,
LIN28B, PRDM9, ZCWPW1, PRND, C18orf63, RTL9, GLUD2, DEFB123, MAGEA10, DMRTC2, GSTM3, EPPIN, CCNB3, PIWIL2, LINC01947, HENMT1, PRR19, CCDC172, RHOXF2, GSC2, SEPTIN14, RAD51AP2, SLC52A3, RNF17, TDRD1,
MAGEB4, BTBD18, DCAF12L1, STK31, LINC00564, TDRG1, C5orf47, ISYNA1, LINC01030, MORC1, CCDC73, TEX19, TSPY1, MAJIN, TEX14, KCTD13, RBM46, RHOXF2B, TDRD5, FAM9A, WNK3, SSX1, TERB1, HMGN5, XAGE5,
STRN4, STAG3, TSPY10, TSPYL5, NPAP1, ZNF541, IFI27L1, SYCE1, PRDM7, PNMA6E, MOV10L1, SUPT5H, LINC02096, LINC02116, HORMAD1, LINC01692, GPR137, VCX2, FKBP6, HERC5, DDX4, ASB9, ANKRD31, DMRTB1, DBF4B,
C1orf146, WFDC6, KEL, ZNF729, ZNF560, OTUD6A, LINC01203, USP26, CMTR1, DDX43, NR6A1, HORMAD2, REEP6, MAGEB18, ANKRD30BL, SLC25A31, RBMY2FP, CT47B1, PTGDS, FBXO15, KIF24, PRRC2A, DCAF8L2, RAD9B, VCX,
ZNF711, NXF3, EID3, DDX25, DPPA4, ADAD2, RBM44, ZNF571-AS1, ILDR2, SRSF12, PRSS38, RBMY1E, FTHL17, LINC01419, TRIML2, BUD23, SYNGR4, KASH5, TEX30, SSX2IP, TUBB4B, BAP1, ABCA17P, UTF1, SYCP2,
NCOR1P1, CCDC34, TDRD9, CETN3, PSMA8, HSF2BP, RFX4, SCAND3, NUDT11, TPRX1, FAM133A, SLC9C2, PPP6R1, SERPINA5, IFT122, KDM1A, TEX15, PRR23C, REDIC1, LINC01206, DNAJC5G, RBMXL2, C2orf78, KLHDC9, HIC2,
HLTF, NAA11, TCAM1P, SPATA22, GDPD4, MEIOC, KRABD1, MARK4, CCNY, EXD1, PPP1R7, UBE2S, LRRC73, INCA1, KCTD19, KCNK13, TBX22, LINC02125, SBNO1, MED15P9, SLC6A10P, ANKRD18DP, SRPK2, GGA1, IHO1,
KDM5B, H2BC1, MAEL, RETREG2, DPCD, MIR202HG, LINC01838, VCX3B, CCDC157, SPATA33, WDR62, FER1L6-AS2, PKMYT1, AACSP1, LRTOMT, CCT2, ZPBP2, MEX3B, HIPK4, SLC25A3P1, CRYGC, NLRP4, SDK2, PTPRVP, RAE1,
PDXK, STKLD1, FAR2P1, TUBA3D, MCMDC2, AURKC, MFF, DSCR8, LINC01606, RAD17, LRRC27, LINC00837, NUP188, TESMIN, SUGP2, COX8C, DNAL4, MRGBP, UBE2N, LINC00567, GDF9, CENPS, PRDM14, DMC1, ZNF473

Transcription factor: ZSCAN5B (zinc finger and SCAN domain containing 5B)
